GO term: positive regulation of ammonia assimilation cycle
Species: Bos taurus
Database: Gene Ontology annotations
Description: Any process that activates or increases the frequency, rate or extent of ammonia assimilation cycle.
Identifier: GO:2001250
Synonyms: positive regulation of glutamate metabolic process via glutamine and ammonia; positive regulation of glutamate metabolism via glutamine and ammonia
Parent terms: is a positive regulation of amino acid metabolic process; is a positive regulation of nitrogen utilization; is a positive regulation of small molecule metabolic process; is a regulation of ammonia assimilation cycle
Regulates: positively regulates ammonia assimilation cycle
Aspect: biological process
Evidence codes: IEA electronic annotation

Genes annotated directly (1):
- NR1H4 (nuclear receptor subfamily 1 group H member 4): involved in, IEA
